Set: male somatic sex determination (GO:0019102)
Species: Drosophila melanogaster
Database: FlyEnrichr library GO Biological Process GeneRIF
Set type: genes linked to the term through PubMed papers that mention both

Genes (9):
- Scr (Sex combs reduced)
- Fmo-2 (Flavin-containing monooxygenase 2)
- chinmo (Chronologically inappropriate morphogenesis)
- dsx (doublesex)
- Doa (Darkener of apricot)
- nito (spenito)
- tra (transformer)
- tra2 (transformer 2)
- lncRNA:let7C (let-7 Complex)
